Organism: Mus musculus
Source: PanglaoDB
Organ: Immune system
Germ layer: Mesoderm

Canonical markers (146):
- Adam8 (a disintegrin and metallopeptidase domain 8)
- Adgre1 (adhesion G protein-coupled receptor E1)
- Adgre4 (adhesion G protein-coupled receptor E4)
- Adgre5 (adhesion G protein-coupled receptor E5)
- Ahr (aryl-hydrocarbon receptor)
- Aif1 (allograft inflammatory factor 1)
- Akr1b1 (aldo-keto reductase family 1 member B)
- Arl11 (ADP-ribosylation factor-like 11)
- C3ar1 (complement component 3a receptor 1)
- C5ar1 (complement component 5a receptor 1)
- Ccl12 (C-C motif chemokine ligand 12)
- Ccl2 (C-C motif chemokine ligand 2)
- Ccl22 (C-C motif chemokine ligand 22)
- Ccl24 (C-C motif chemokine ligand 24)
- Ccl3 (C-C motif chemokine ligand 3)
- Ccl5 (C-C motif chemokine ligand 5)
- Ccl6 (C-C motif chemokine ligand 6)
- Ccl7 (C-C motif chemokine ligand 7)
- Ccl9 (C-C motif chemokine ligand 9)
- Ccr2 (C-C motif chemokine receptor 2)
- Ccr5 (C-C motif chemokine receptor 5)
- Ccr7 (C-C motif chemokine receptor 7)
- Cd14 (CD14 antigen)
- Cd163 (CD163 antigen)
- Cd180 (CD180 antigen)
- Cd19 (CD19 antigen)
- Cd200 (CD200 molecule)
- Cd200r1 (CD200 receptor 1)
- Cd209a (CD209a antigen)
- Cd209f (CD209f antigen)
- Cd300a (CD300A molecule)
- Cd33 (CD33 molecule)
- Cd3e (CD3 antigen, epsilon polypeptide)
- Cd5l (CD5 antigen-like)
- Cd68 (CD68 antigen)
- Cd74 (CD74 antigen (invariant polypeptide of major histocompatibility complex, class II antigen-associated))
- Cd80 (CD80 antigen)
- Cd83 (CD83 antigen)
- Cd86 (CD86 antigen)
- Chit1 (chitinase 1)
- Clec10a (C-type lectin domain family 10, member A)
- Clec4a1 (C-type lectin domain family 4, member a1)
- Clec4a2 (C-type lectin domain family 4, member a2)
- Clec4a3 (C-type lectin domain family 4, member a3)
- Clec4d (C-type lectin domain family 4, member d)
- Clec4n (C-type lectin domain family 4, member n)
- Clec7a (C-type lectin domain family 7, member a)
- Cpm (carboxypeptidase M)
- Csf1r (colony stimulating factor 1 receptor)
- Ctsk (cathepsin K)
- Cx3cr1 (C-X3-C motif chemokine receptor 1)
- Cxcl1 (C-X-C motif chemokine ligand 1)
- Cxcl16 (C-X-C motif chemokine ligand 16)
- Cxcl2 (C-X-C motif chemokine ligand 2)
- Cybb (cytochrome b-245, beta polypeptide)
- Cyp27a1 (cytochrome P450, family 27, subfamily a, polypeptide 1)
- Cyth4 (cytohesin 4)
- Dab2 (disabled 2, mitogen-responsive phosphoprotein)
- Dnase1l3 (deoxyribonuclease 1-like 3)
- Dusp5 (dual specificity phosphatase 5)
- Egln3 (egl-9 family hypoxia-inducible factor 3)
- F13a1 (coagulation factor XIII, A1 subunit)
- Fabp4 (fatty acid binding protein 4, adipocyte)
- Fcgr1 (Fc receptor, IgG, high affinity I)
- Fgd2 (FYVE, RhoGEF and PH domain containing 2)
- Fgl2 (fibrinogen-like protein 2)
- Fgr (FGR proto-oncogene, Src family tyrosine kinase)
- Fmnl1 (formin-like 1)
- Fpr1 (formyl peptide receptor 1)
- Fut4 (fucosyltransferase 4)
- Gata6 (GATA binding protein 6)
- Gdf15 (growth differentiation factor 15)
- Gpnmb (glycoprotein (transmembrane) nmb)
- Gpr132 (G protein-coupled receptor 132)
- Gpr171 (G protein-coupled receptor 171)
- Gpr34 (G protein-coupled receptor 34)
- H2-Ab1 (histocompatibility 2, class II antigen A, beta 1)
- H2-DMa (histocompatibility 2, class II, locus DMa)
- H2-Eb1 (histocompatibility 2, class II antigen E beta)
- Hfe (homeostatic iron regulator)
- Hilpda (hypoxia inducible lipid droplet associated)
- Hpgd (hydroxyprostaglandin dehydrogenase 15 (NAD))
- Hpgds (hematopoietic prostaglandin D synthase)
- Ifnar2 (interferon (alpha and beta) receptor 2)
- Il1b (interleukin 1 beta)
- Il4ra (interleukin 4 receptor, alpha)
- Irf5 (interferon regulatory factor 5)
- Itgal (integrin alpha L)
- Itgam (integrin alpha M)
- Itgax (integrin alpha X)
- Lgals3 (lectin, galactose binding, soluble 3)
- Lilra5 (leukocyte immunoglobulin-like receptor, subfamily A (with TM domain), member 5)
- Lilrb4b (leukocyte immunoglobulin-like receptor, subfamily B, member 4B)
- Lpcat2 (lysophosphatidylcholine acyltransferase 2)
- Ly6c1 (lymphocyte antigen 6 family member C1)
- Lyve1 (lymphatic vessel endothelial hyaluronan receptor 1)
- Lyz1 (lysozyme 1)
- Lyz2 (lysozyme 2)
- Maf (MAF bZIP transcription factor)
- Marchf1 (membrane associated ring-CH-type finger 1)
- Mgl2 (macrophage galactose N-acetyl-galactosamine specific lectin 2)
- Mmp12 (matrix metallopeptidase 12)
- Mmp9 (matrix metallopeptidase 9)
- Mrc1 (mannose receptor, C type 1)
- Ms4a4a (membrane-spanning 4-domains, subfamily A, member 4A)
- Ms4a7 (membrane-spanning 4-domains, subfamily A, member 7)
- Myo1g (myosin IG)
- Naaa (N-acylethanolamine acid amidase)
- Nceh1 (neutral cholesterol ester hydrolase 1)
- Nr4a3 (nuclear receptor subfamily 4, group A, member 3)
- Nrp2 (neuropilin 2)
- P2ry6 (pyrimidinergic receptor P2Y, G-protein coupled, 6)
- Parp14 (poly (ADP-ribose) polymerase family, member 14)
- Pltp (phospholipid transfer protein)
- Pparg (peroxisome proliferator activated receptor gamma)
- Rab20 (RAB20, member RAS oncogene family)
- Rab7b (RAB7B, member RAS oncogene family)
- Rbpj (recombination signal binding protein for immunoglobulin kappa J region)
- Retnla (resistin like alpha)
- Rgs1 (regulator of G-protein signaling 1)
- Runx3 (runt related transcription factor 3)
- S100a4 (S100 calcium binding protein A4)
- S100a8 (S100 calcium binding protein A8 (calgranulin A))
- Samsn1 (SAM domain, SH3 domain and nuclear localization signals, 1)
- Cd36 (CD36 molecule)
- Scimp (SLP adaptor and CSK interacting membrane protein)
- Siglecf (sialic acid binding Ig-like lectin F)
- Slamf7 (SLAM family member 7)
- Slamf9 (SLAM family member 9)
- Slc11a1 (solute carrier family 11 (proton-coupled divalent metal ion transporters), member 1)
- Slc15a3 (solute carrier family 15, member 3)
- Slc37a2 (solute carrier family 37 (glycerol-3-phosphate transporter), member 2)
- Slco2b1 (solute carrier organic anion transporter family, member 2b1)
- Snx20 (sorting nexin 20)
- Stab1 (stabilin 1)
- Syk (spleen tyrosine kinase)
- Tgfbr1 (transforming growth factor, beta receptor I)
- Tlr2 (toll-like receptor 2)
- Tlr4 (toll-like receptor 4)
- Tnf (tumor necrosis factor)
- Trem2 (triggering receptor expressed on myeloid cells 2)
- Treml4 (triggering receptor expressed on myeloid cells-like 4)
- Tyrobp (TYRO protein tyrosine kinase binding protein)
- Ucp2 (uncoupling protein 2 (mitochondrial, proton carrier))
- Vsig4 (V-set and immunoglobulin domain containing 4)
- Wfdc17 (WAP four-disulfide core domain 17)

Other markers (1):
Slc7a7

Cell type: Macrophages
